PD231542
Homo sapiens, Probes & Drugs

Targets (5):
- CYP1A2 (cytochrome P450 family 1 subfamily A member 2): biochemical pActivity 4.4
- CYP2C19 (cytochrome P450 family 2 subfamily C member 19): biochemical pActivity 4.6
- GAA (alpha glucosidase): biochemical pActivity 4.75
- CYP2C9 (cytochrome P450 family 2 subfamily C member 9): biochemical pActivity 7.7
- CYP3A4 (cytochrome P450 family 3 subfamily A member 4): biochemical pActivity 5.4
